Gene list: IPP1
Species: Saccharomyces cerevisiae
Database: YeastEnrichr library PPI Hubs BioGRID 2018
Set type: interaction partners of the named gene

Genes (58):
- ACK1 (Ack1p)
- ATG12 (Atg12p)
- AUS1 (ATP-binding cassette sterol transporter AUS1)
- BFR1 (Bfr1p)
- BNI1 (formin BNI1)
- BRE5 (Bre5p)
- CAR1 (arginase)
- CMD1 (calmodulin)
- CMR1 (Cmr1p)
- DHH1 (DExD/H-box ATP-dependent RNA helicase DHH1)
- DPH1 (2-(3-amino-3-carboxypropyl)histidine synthase)
- ESS1 (peptidylprolyl isomerase ESS1)
- GTT2 (glutathione transferase GTT2)
- HAP2 (transcription activator HAP2)
- HCA4 (RNA-dependent ATPase HCA4)
- HRR25 (serine/threonine protein kinase HRR25)
- HSP82 (Hsp90 family chaperone HSP82)
- IMD4 (IMP dehydrogenase IMD4)
- IPP1 (inorganic diphosphatase IPP1)
- MLP2 (Mlp2p)
- MMS22 (Mms22p)
- NAB2 (mRNA-binding protein NAB2)
- NTA1 (amidase)
- PPA2 (inorganic diphosphatase PPA2)
- PRP43 (DEAH-box ATP-dependent RNA helicase PRP43)
- PUF3 (mRNA-binding protein PUF3)
- RAD53 (serine/threonine/tyrosine protein kinase RAD53)
- RGL1 (Rgl1p)
- ROM2 (Rho family guanine nucleotide exchange factor ROM2)
- RPL13B (60S ribosomal protein eL13 RPL13B)
- RPL16A (60S ribosomal protein uL13 RPL16A)
- RPL27A (60S ribosomal protein eL27 RPL27A)
- RPL2A (60S ribosomal protein uL2 RPL2A)
- RPN1 (proteasome regulatory particle base subunit RPN1)
- RPN10 (proteasome regulatory particle base subunit RPN10)
- RPN11 (proteasome regulatory particle lid subunit RPN11)
- RPS14B (40S ribosomal protein uS11 RPS14B)
- RSP5 (NEDD4 family E3 ubiquitin-protein ligase)
- SAM50 (SAM complex subunit SAM50)
- SAP185 (Sap185p)
- SBP1 (Sbp1p)
- SHB17 (sedoheptulose-bisphosphatase)
- SLD2 (Sld2p)
- SLT2 (mitogen-activated serine/threonine-protein kinase SLT2)
- SRO9 (Sro9p)
- SSB2 (Hsp70 family ATPase SSB2)
- SSM4 (E3 ubiquitin-protein ligase SSM4)
- TEF1 (translation elongation factor EF-1 alpha)
- TOM1 (E3 ubiquitin-protein ligase TOM1)
- TPM1 (tropomyosin TPM1)
- TUS1 (Rho family guanine nucleotide exchange factor TUS1)
- UBC
- UBP13 (ubiquitin-specific protease UBP13)
- UBP3 (mRNA-binding ubiquitin-specific protease UBP3)
- ULP1 (SUMO protease ULP1)
- ULP2 (SUMO protease ULP2)
- URN1 (Urn1p)
- YPT7 (Rab family GTPase YPT7)
